Organism: Homo sapiens
Source: KEA3, PhosphoSitePlus 2021 library
Content: substrates from PhosphoSitePlus

Substrates (4):
- AKT1 (AKT serine/threonine kinase 1)
- PIK3R1 (phosphoinositide-3-kinase regulatory subunit 1)
- RPS6KB1 (ribosomal protein S6 kinase B1)
- TPM1 (tropomyosin 1)

Kinase: PIK3CA (phosphatidylinositol-4,5-bisphosphate 3-kinase catalytic subunit alpha)
